# Hot water reflex epilepsy

Organism: Homo sapiens
Source: Orphanet rare diseases and associated genes

Hot water reflex epilepsy is a rare neurologic disease characterized by the onset of generalized or focal seizures following immersion of the head in hot water, or with hot water being poured over the head. Primary generalized tonic-clonic seizures have been reported in rare cases.

Associated genes (1):
- SLC1A1 (solute carrier family 1 member 1): disease-causing germline mutation(s), PMID:28324217

Identifier: ORPHA:166412
Parent terms: is a Reflex epilepsy
